Organism: Rattus norvegicus
Source: Gene Ontology annotations
Aspect: molecular function
Evidence codes: IDA direct assay; IEA electronic annotation; IPI physical interaction; ISO sequence orthology; ISS sequence or structural similarity

Genes annotated directly (6):
- Cerkl (CERK like autophagy regulator): enables, IEA; ISO
- Map3k1 (mitogen-activated protein kinase kinase kinase 1): enables, IPI with ceramide PMID:15164763
- Phb2 (prohibitin 2): enables, ISS; ISO
- Plekha8 (pleckstrin homology domain containing A8): enables, IEA
- S1pr1 (sphingosine-1-phosphate receptor 1): enables, IDA PMID:9765227
- Traf2 (Tnf receptor-associated factor 2): enables, IEA; ISO

Further genes annotated to more specific terms (24):
Lama1 Laptm4b Cptp Cln8 Il2 Lamb1 Gltp Rtn4r Epdr1 Clip3 Cd300lf Vdac1 ENSRNOG00000064148 Lamc1 Map1lc3b Pltp Cert1 Mag Pla2g4a Lyn Vdac2 Gltpd2 Cel Psap

GO term: sphingolipid binding
Binding to a sphingolipid, a class of lipids containing the long-chain amine diol sphingosine or a closely related base (a sphingoid).
Identifier: GO:0046625
Parent terms: is a lipid binding
Child terms with annotated genes: glycosphingolipid binding (12); ceramide binding (19)
